Transcription factor: ZNF354A (zinc finger protein 354A)
Species: Homo sapiens
Database: ChEA3 tissue library, liver
Content: genes co-expressed with the factor in samples of this tissue

Co-expressed genes (300):
YWHAZ, UBE2J1, CAPZA1, HMGN4, HMGN1, NT5C2, UBE2Q2, STK26, ZNF600, RAB9A, GOLT1B, SLC25A36, HSF2, MAP4K5, SACM1L, MED17, SEPTIN7, SLC9A6, TCEAL8, STK38, MEX3C, ZNF432, ZNF28, ZDHHC7, OSBPL2,
LSM14A, ZNF391, ARMCX3, GLCCI1, NRDC, ZNF615, PACC1, TCEAL9, OFD1, MACIR, ADAM10, PAPSS1, ZFP28, STK39, DUSP11, PDIA3, MOSPD1, BTG3, UXS1, MIS12, CNEP1R1, ZNF607, TMEM185A, ZNF286A, TPM3,
ADD3, MORF4L1, ZNF204P, PRPF39, RNF6, ZNF816, GNPDA2, ZNF93, EDA2R, SERTAD3, FAM219B, ZNF449, RHOA, ZNF468, POLI, GPBP1, SMNDC1, ZBED5, CBFB, HSDL1, ZNF14, C1GALT1, COL4A5, MCU, ZNF614,
FAR1, ZNF211, UBE2G1, HDAC2, RNF4, POLR2B, CNOT8, ELMO2, YTHDF2, PAPOLA, ACTR8, PAK6, WDR1, ANKMY2, SPART, RCN2, ENPP7P11, BEX4, TMSB4X, PHETA2, COL4A6, RP4-730K3.3, CDC42, SGTB, SINHCAF,
MMGT1, CTBP2, ZFP2, PRRC1, ZNF626, GYG1, MTMR2, MSTO2P, MORF4L2, CCZ1, STARD3NL, TMEM165, ZNF761, XPNPEP1, G3BP2, HSPA5, SPTLC1, ZNF547, VPS26A, TAF7, DOCK3, DDX5, SUPT3H, SMS, STRAP,
THOC2, EXD2, ARL6IP6, TDP1, C10orf88, KPNA3, RHOC, ZNF565, ZDHHC20, DHX32, CD164, ARMCX6, C18orf54, GJA1, MAP3K7, ZNF165, CLDND1, ZNF701, ANAPC4, IGF2BP2, PPP4R1, CAPN2, LGALS3, MSANTD3-TMEFF1, UBE2D3,
CACNB1, PWWP2A, STT3B, FIP1L1, ZNF702P, UBE2D2, PDIA6, CAP1, SPINT1, ZNF415, CNOT11, ARPC3, DESI2, ZSCAN12P1, ZNF222, TLCD5, COG6, NSMAF, MAGED4B, AMD1, CDK7, SLC36A4, IST1, MAPK1, ADAM17,
DENR, ZNF880, TARS3, TRIP4, TMEM164, OTX2, SUCO, EID2, KCTD10, PTPN12, GTF2E1, GALNT7, TMEM9B, ANKRD13A, LRRC1, MAGED1, RARS2, VPS4B, PPP3CC, HSP90B1, RFX6, RECQL, B4GALT6, EXOC1, CHMP1B,
ESRP1, PPP4R1L, DNAJC15, TUBD1, STX3, OVOL2, MANBA, MYRFL, LEMD3, ARL2BP, TMEM87B, UBA3, PRDM4, RIPOR2, TDG, KLHL7, FBLIM1, RPA2, VRK2, GTF2IP4, ACTR2, CASP3, TAX1BP1, ENTPD4, IQCB1,
CTD-2561J22.2, MYLIP, BAX, SEC11A, DDOST, DDX50, HENMT1, PTBP3, FLRT3, NIPA2, KDM5B, CCNJ, TMEM243, ACTR3, OTULINL, KRAS, ZNF737, GNB3, DRC2, RAB5A, TMED3, ZNF532, KIFBP, TC2N, CAB39,
PRSS16, GPD2, MEAK7, ELOVL4, ZNF558, ARPC2, RALB, LHFPL2, S100A13, PGF, IFRD1, HNRNPA1P27, ZNF836, CAPRIN2, SEC23IP, CCNJL, ZNF487, ACTR10, CH17-258A22.4, ZNF826P, AP1G2, HSFX1, TMEM50B, ZSCAN4, SLC7A6,
ENOPH1, RASA2, ALOX15B, TIA1, TMEM41B, SPTY2D1, METAP1, CAPN14, CRY1, ARID3B, USP25, APBB1, FUNDC1, ZNF146, AKIRIN1, DNAJB11, MAPK1IP1L, PRPSAP2, GRIP1, COMMD8, PABIR2, PLEKHH1, NPC1, CTD-2331H12.5, RAB6A
